# peptide antigen binding (GO:0042605)

Organism: Mus musculus
Source: miEAA, GO Annotations indirect mature

microRNAs (60):
- mmu-miR-181d-5p
- mmu-miR-149-5p
- mmu-miR-3074-1-3p
- mmu-miR-181b-5p
- mmu-miR-378a-3p
- mmu-miR-294-3p
- mmu-miR-1960
- mmu-miR-328-3p
- mmu-miR-509-5p
- mmu-miR-3058-5p
- mmu-miR-493-3p
- mmu-miR-409-3p
- mmu-miR-5133
- mmu-miR-122-5p
- mmu-miR-331-3p
- mmu-miR-302b-3p
- mmu-miR-1968-5p
- mmu-miR-3077-3p
- mmu-miR-335-5p
- mmu-miR-5114
- mmu-miR-3471
- mmu-miR-1194
- mmu-miR-673-3p
- mmu-miR-150-5p
- mmu-miR-291a-5p
- mmu-miR-3473c
- mmu-miR-181a-5p
- mmu-miR-302d-3p
- mmu-miR-486a-5p
- mmu-miR-105
- mmu-miR-1195
- mmu-miR-486b-5p
- mmu-miR-3106-5p
- mmu-miR-5127
- mmu-miR-324-3p
- mmu-miR-712-5p
- mmu-miR-291a-3p
- mmu-miR-3473d
- mmu-miR-674-5p
- mmu-miR-1224-5p
- mmu-miR-546
- mmu-miR-5125
- mmu-miR-3089-5p
- mmu-miR-3475-3p
- mmu-miR-152-3p
- mmu-miR-148a-3p
- mmu-miR-17-5p
- mmu-miR-148b-3p
- mmu-miR-291b-5p
- mmu-miR-758-3p
- mmu-miR-24-3p
- mmu-miR-3110-5p
- mmu-miR-362-5p
- mmu-miR-126a-5p
- mmu-miR-181c-5p
- mmu-miR-295-3p
- mmu-miR-340-5p
- mmu-miR-302a-3p
- mmu-miR-19b-3p
- mmu-miR-9-5p
